# LINC02310

Organism: Homo sapiens
Source: Enrichr library lncHUB lncRNA Co-Expression
Set type: genes whose expression correlates most with the named gene across public RNA-seq samples
Resource: https://amp.pharm.mssm.edu/lnchub/

Genes (100):
KRT6A, IL36RN, CORO1C, KRT3, IL36G, TUBA4A, KRT75, FAM25A, IVL, DSC2, KCNK7, PERP, VHLL, IL1RN, TIPE3, GJB6, KANK2, RDH12, KRT14, USH1G, NLRX1, SNAI2, PI3, TCF23, TMPRSS11F,
GJB5, SERPINB10, ALOXE3, TM4SF19-DYNLT2B, SERPINB2, GJB2, TMEM154, SPRR2G, SPRR1B, ASPN, SBSN, SPRR2B, GJB3, PKP1, SPRR1A, KRT16, SFN, CLCA2, CERS3, CSTB, BICD2, NIPAL4, PLA2G4E, SERTM2, SULT2B1,
ANGPTL2, KRT6C, ACTA2, CHRDL2, RNASE7, TMEM40, LIPN, IL38, SACK1G, TRPV3, LYPD3, KCTD11, PGLYRP4, KLK9, SPRR2A, RAET1L, FRMD6, BPIFC, TUBB6, CSTA, SERPINB5, SLC10A6, GSDMC, MICALL1, ADGRF4,
TM4SF19, CRCT1, CIMAP2, DSG3, GLTP, S100A12, KRTDAP, KRT6B, KLC3, CYSRT1, PGLYRP3, PHLDB2, FBXL22, DENND2C, TGM1, SDR9C7, ASB2, SPRR2D, SPRR2E, DSG1, RAET1E, SACK1C, RNF222, KRT17, CNFN
